# protein localization to endosome (GO:0036010)

Organism: Mus musculus
Source: miEAA, GO Annotations indirect mature

microRNAs (24):
mmu-miR-466h-3p, mmu-miR-466l-5p, mmu-miR-1907, mmu-miR-3093-3p, mmu-miR-195a-5p, mmu-miR-466d-5p, mmu-miR-322-5p, mmu-miR-669d-5p, mmu-miR-15b-5p, mmu-miR-497a-5p, mmu-miR-15a-5p, mmu-miR-706, mmu-miR-1906, mmu-miR-292a-5p, mmu-miR-19b-3p, mmu-miR-466i-5p, mmu-miR-5134-5p, mmu-miR-425-5p, mmu-miR-466n-5p, mmu-miR-26a-5p, mmu-miR-16-5p, mmu-miR-290a-5p, mmu-miR-466k, mmu-miR-124-3p
